Arts syndrome
Rattus norvegicus, Rat Genome Database disease ontology annotations

An X-linked disease that is characterized by profound congenital sensorineural hearing impairment, early-onset hypotonia, delayed motor development, mild to moderate intellectual disability, ataxia, and increased risk of infection and has material basis in mutations of the PRPS1 gene.

Identifier: DOID:0050647
Synonyms: ARTS; fatal X-linked ataxia with deafness and loss of vision; lethal ataxia-deafness-optic atrophy; lethal ataxia with deafness and optic atrophy; MRXS18; MRXSARTS
Parent terms: is a syndromic X-linked intellectual disability; is a syndrome; is a Ataxia; is a Deaf-Blind Disorders
Evidence codes: ISO sequence orthology

Genes annotated directly (2):
- Pitx2 (paired-like homeodomain 2): ISO PMID:17701896
- Prps1 (phosphoribosyl pyrophosphate synthetase 1): ISO from CTD; ISO from OMIM; ISO from ClinVar PMID:17701896
